# primary miRNA processing

Organism: Bos taurus
Source: Gene Ontology annotations
Aspect: biological process
Evidence codes: IBA biological aspect of ancestor; IEA electronic annotation; ISS sequence or structural similarity

A process involved in the conversion of a primary microRNA transcript into a pre-microRNA molecule.

Genes annotated directly (7):
- DDX5 (DEAD-box helicase 5): involved in, IEA
- DGCR8 (DGCR8 microprocessor complex subunit): involved in, IEA; IBA
- DROSHA (drosha ribonuclease III): involved in, IEA
- HNRNPA2B1 (heterogeneous nuclear ribonucleoprotein A2/B1): involved in, ISS
- METTL3 (methyltransferase 3, N6-adenosine-methyltransferase complex catalytic subunit): involved in, IEA
- PUS10 (pseudouridine synthase 10): involved in, IBA; IEA
- SRRT (serrate, RNA effector molecule): involved in, IEA; ISS; IBA

Identifier: GO:0031053
Synonyms: pri-miRNA processing; primary microRNA processing; primary miRNA modification
Parent terms: is a miRNA processing
